EED (Homo sapiens): relations recorded in MSigDB transcription factor motif sets

EED has its expression controlled by AHR; E2F1 [PMID 14532106]; E2F4; EGR1; EGR2; EGR3; GTF2A1; GTF2A2; HIF1A; KLF12; LEF1; MAZ; NRF1; PAX4; PTF1A; RB1; SP1; SP3; TFCP2; TFDP1 [PMID 14532106]; TFDP2 [PMID 14532106]; ZEB1.